# subthalamus development

Organism: Bos taurus
Source: Gene Ontology annotations
Aspect: biological process
Evidence codes: IEA electronic annotation

The process whose specific outcome is the progression of the subthalamus over time, from its formation to the mature structure. The subthalamus is the anterior part of the diencephalon that lies between the thalamus, hypothalamus, and tegmentum of the mesencephalon, including subthalamic nucleus, zona incerta, the fields of Forel, and the nucleus of ansa lenticularis.

Genes annotated directly (1):
- UQCRQ (ubiquinol-cytochrome c reductase complex III subunit VII): involved in, IEA

Identifier: GO:0021539
Parent terms: is a animal gross anatomical part developmental process; part of diencephalon development
